RGPD8
Homo sapiens, Harmonizome dataset Pathway Commons Protein-Protein Interactions

RANBP2-like and GRIP domain containing 8.  (NCBI Entrez Gene Database, 727851)

Link: http://www.ncbi.nlm.nih.gov/gene/727851
Set type: interacting protein
Association: protein-protein associations from low-throughput or high-throughput protein-protein interaction data
Measurement: association by data aggregation

Genes (28):
- ERCC6L (ERCC excision repair 6 like DNA helicase)
- HAUS5 (HAUS augmin like complex subunit 5)
- KIF24 (kinesin family member 24)
- SUMO1 (small ubiquitin like modifier 1)
- SPAG5 (sperm associated antigen 5)
- SLX4 (SLX4 structure-specific endonuclease subunit)
- PLK1 (polo like kinase 1)
- UBC (ubiquitin C)
- TRIOBP (TRIO and F-actin binding protein)
- TOPBP1 (DNA topoisomerase II binding protein 1)
- WDCP (WD repeat and coiled coil containing)
- PRRC1 (proline rich coiled-coil 1)
- SUMO3 (small ubiquitin like modifier 3)
- SUMO2 (small ubiquitin like modifier 2)
- HAUS8 (HAUS augmin like complex subunit 8)
- CEP97 (centrosomal protein 97)
- NSUN2 (NOP2/Sun RNA methyltransferase 2)
- BORA (BORA aurora kinase A activator)
- SPAG9 (sperm associated antigen 9)
- RANGAP1 (Ran GTPase activating protein 1)
- BICD2 (BICD cargo adaptor 2)
- RAI14 (retinoic acid induced 14)
- KNSTRN (kinetochore localized astrin (SPAG5) binding protein)
- CDK1 (cyclin dependent kinase 1)
- RANBP2 (RAN binding protein 2)
- NUP214 (nucleoporin 214)
- HAUS1 (HAUS augmin like complex subunit 1)
- STXBP4 (syntaxin binding protein 4)
